# Ppp3ca

Organism: Mus musculus
Source: miEAA, NPInter mature

microRNAs (6):
mmu-miR-98-5p, mmu-miR-101b-3p, mmu-miR-153-3p, mmu-miR-182-5p, mmu-miR-96-5p, mmu-miR-1961
